Transcription factor: TFCP2 (transcription factor CP2)
Species: Homo sapiens
Database: ChEA3 tissue library, retina
Content: genes co-expressed with the factor in samples of this tissue

Co-expressed genes (299):
TRIM44, ZNF641, PRDM2, PAIP2, RPRD2, USP42, WAC, DCAF8, MDC1, SMG7, RBM22, COPG2, SNRNP200, PHF21A, PRPF38A, MEAF6, SEPTIN6, PRKAR2B, TRIM52, NCOA6, GPATCH8, FAM168A, YTHDC1, RBM33, DNAAF9,
SCG3, EPB41, CSRNP2, ZNF337, KMT5B, TRAPPC13P1, CHTOP, LRRC37BP1, ZKSCAN8, HMGN1, CBFA2T3, PHC1, SMARCC2, PPP1R21, GPBP1, RPGR, RFPL3S, ASTN1, MAP6, GRIPAP1, POGZ, CEP15, FAM168B, PHF10, MKRN1,
KCNAB3, DNAI1, CTC1, ARID1A, PHYHIPL, KBTBD2, RNF38, CBFA2T2, VEZF1, ZNF512, ZNF776, SEZ6L, SON, SETD5, FAM184A, SCN3B, TDRKH, SSBP3, ADARB1, SLC25A14, CD200, CTCF, RAD21, MYT1, CECR2,
NOVA2, FOXJ3, LRRC37B, LUC7L2, RP4-669P10.19, GDAP1, PRKACB, ACVR1B, MLLT10, AFG3L1P, CNOT4, PAK5, RBBP6, CBLL1, CASC3, COX20, TSTD2, KIAA0408, PTCH1, EXD2, CLMN, ZNF30, RSRC2, FAM219B, RBM18,
RBM6, OARD1, CELF6, BAZ2A, GATAD2B, RALGPS1, RAB2B, GABBR1, CCDC191, BCL9, BPGM, SIK3, NOL4L, GABBR2, ZNF34, TRIP4, NR2C1, WNK1, GSK3B, VPS36, ZNF510, CPSF7, KMT2E, MAGOH2P, ATL1,
MTERF4, BRINP2, TCP10L3, MSL2, SLITRK2, TRBV26, HMGN3, EPM2AIP1, TRA2A, TAB3, CACNA2D2, SPIN3, SLC35F1, CASTOR3P, KCTD6, TERF2IP, ZC3H12B, MARK1, UBXN7, YLPM1, SHISA7, KIZ, SLC25A27, UNC13A, COA5,
RND2, KAT6A, RUFY3, CTR9, LSM14A, GRM3, SMAP2, MSI1, EPC2, NRCAM, NLGN3, TMEM35A, LATS1, ATP1B2, DCAF17, CASK, DMTF1, FBXO3, TOX3, DCP1A, AGO4, GTF2IP4, SUPT7L, KANSL3, TMEM74,
ZDHHC17, GSE1, NCOA2, NEUROD1, ZNF488, NKAPD1, ZMAT1, PPP1R3E, TMEM121B, SRRM4, JPH4, NREP, ANP32A, TAF4, RALGAPB, CXXC4, RTN1, ZBED5, RP11-96L14.8, CDHR1, DCAF1, ELMO2, CCDC181, RP5-981L23.2, KLHL12,
ARID3B, ZNF318, FNBP4, HNRNPH3, ZNF211, CCDC82, GABRA3, RIMS3, SLC8A2, ATXN7L3B, BCL2L11, KIF2A, DNALI1, CNOT6, AFF2, RCOR3, ZNF134, HNRNPA2B1, PTPRA, ANKS1A, SIN3A, RP11-141C7.3, GNAL, PRPF8, TCEAL5,
GTF2IP1, RTN3, ZNF502, RNF146, CNGA3, SRRM3, DOCK3, EML1, NFIL3, ZNF616, SH2D7, PCDH19, PSIP1, ARHGEF7, UBN2, CLASP1, EPB41L2, CADM3, ADNP, NCAM1, INPP5F, VSTM2B, CILK1, ZNF589, MARF1,
APBB3, C9orf72, MAPRE2, KIF3A, ZNF10, OGA, ZNF550, MLLT11, MAPK8, PUM1, CLK1, ZSWIM5, DDX20, MMD, KIF5C, RP11-168A11.4, NSG2, CEP95, ZKSCAN2, IQCB1, TMEM178A, VMA12, CLASP2, CORO2B, NALF2,
PHF2, RABGAP1, RPRD1B, KIAA1549, IKZF5, ZFP91, ZNF302, FBXO11, RP11-206L10.2, NR2C2, ARK2C, WDR48, ACKR1, GPRASP3, DACH1, CCNG2, PAN3, DDX17, GOLGA6L9, ADCY1, SRSF4, HNRNPA3, DMAP1, TRAPPC6B
